peptidyl-lysine deacetylation (GO:0034983)
Homo sapiens, miEAA, GO Annotations indirect mature

microRNAs (83):
- hsa-let-7c-5p
- hsa-miR-1-3p
- hsa-miR-103a-3p
- hsa-miR-124-3p
- hsa-miR-1247-3p
- hsa-miR-125a-5p
- hsa-miR-126-3p
- hsa-miR-128-3p
- hsa-miR-132-3p
- hsa-miR-133b
- hsa-miR-138-5p
- hsa-miR-140-5p
- hsa-miR-142-5p
- hsa-miR-148b-3p
- hsa-miR-155-3p
- hsa-miR-155-5p
- hsa-miR-15a-5p
- hsa-miR-15b-3p
- hsa-miR-15b-5p
- hsa-miR-16-5p
- hsa-miR-17-5p
- hsa-miR-181a-5p
- hsa-miR-181b-5p
- hsa-miR-181c-5p
- hsa-miR-192-5p
- hsa-miR-195-5p
- hsa-miR-199a-5p
- hsa-miR-199b-5p
- hsa-miR-19a-3p
- hsa-miR-19b-3p
- hsa-miR-200c-3p
- hsa-miR-204-5p
- hsa-miR-206
- hsa-miR-21-5p
- hsa-miR-215-5p
- hsa-miR-216a-5p
- hsa-miR-217-5p
- hsa-miR-22-3p
- hsa-miR-221-3p
- hsa-miR-23b-3p
- hsa-miR-26b-5p
- hsa-miR-29a-5p
- hsa-miR-29b-3p
- hsa-miR-29c-3p
- hsa-miR-302a-5p
- hsa-miR-302b-3p
- hsa-miR-30c-5p
- hsa-miR-3149
- hsa-miR-3160-3p
- hsa-miR-331-3p
- hsa-miR-335-5p
- hsa-miR-342-3p
- hsa-miR-34a-3p
- hsa-miR-34a-5p
- hsa-miR-3606-3p
- hsa-miR-373-3p
- hsa-miR-381-3p
- hsa-miR-421
- hsa-miR-4282
- hsa-miR-4474-5p
- hsa-miR-4487
- hsa-miR-449a
- hsa-miR-449b-5p
- hsa-miR-455-3p
- hsa-miR-4686
- hsa-miR-495-5p
- hsa-miR-513a-3p
- hsa-miR-513c-3p
- hsa-miR-520c-3p
- hsa-miR-543
- hsa-miR-548at-5p
- hsa-miR-548m
- hsa-miR-558
- hsa-miR-5694
- hsa-miR-587
- hsa-miR-6499-3p
- hsa-miR-6516-5p
- hsa-miR-675-5p
- hsa-miR-6771-3p
- hsa-miR-7-5p
- hsa-miR-8485
- hsa-miR-9-5p
- hsa-miR-92a-3p
